GeneRIF Biological Term Annotations
Organism: Homo sapiens
Source: Harmonizome
Statements describing functions of genes distilled from biomedical publications

stat3androgen: IL6, STAT3
stat3bound: NFKB1, STAT3
stat3regulated: MAP2K5, NNMT, STAT3
stat3usp7p53: STAT3, USP7
stat3rantes: CCL5, STAT3
prdm16cebpbeta: CEBPB, PRDM16
prdm16induced: MED1, PRDM16, UCP1
ppp4cr2r3a: CDK1, PPP4C, TUBG1
tonguemouth: FN1, ITGA4
sema: MET, SEMA3A, SEMA3D, SEMA7A
rgia: CACNA1B, CHRNA10, CHRNA9, GABBR1, GABBR2
thiazide: ADD1, AGTR1, GNB3, PROC, SLC12A3, YEATS4
  Heterocyclic compound with sulfur and nitrogen in the ring. (Chemical Entities of Biological Interest Ontology, CHEBI_50264)
hlac1: HLA-C, KIR2DL2, KIR2DL3, KIR2DS1, KIR2DS2, KIR2DS4
honokiol: ALOX15, HIF1A, MIR141, PPARG, PTGS2, ZEB2
  A biphenyl that has formula C18H18O2. (Chemical Entities of Biological Interest Ontology, CHEBI_5759)
anp32a: ANP32A, MIR21, PTPA, PTGS2, SMARCA4
  acidic (leucine-rich) nuclear phosphoprotein 32 family, member A.  (NCBI Entrez Gene Database, 8125)
kabuki: KDM6A, KMT2D, MACROD2, SMARCA4, TGFBR1, TGFBR2
tug: ASPSCR1, CDK1, CDKN2A, NPM1, SLC2A4, VCP
hydroxyproline: BGLAP, COL5A1, HIF1A, HOGA1, PRODH, VHL
  A proline derivative that is proline substituted by at least one hydroxy group. (Chemical Entities of Biological Interest Ontology, CHEBI_24741)
betulinic: HIF1A, LMNB1, NFKB1, TNFSF10, TOP1, VEGFA
hyperphosphatasia: ALPL, PGAP2, PGAP3, PIGV, TNFRSF11A, TNFRSF11B
pgs: AGT, CRHR1, CRHR2, HPGD, PDGFRB, PTGS2
zoonotic: AP3B1, APOBEC3C, APOBEC3G, BST2, CXCL8, PPIA
neisserial: CEACAM1, CEACAM3, CEACAM6, CFH, LY96, TLR4
cav33: CACNA1G, CACNA1I, CATSPER1, CATSPER2, GNA11, GNAQ
sildenafil: GNB3, NOS3, PDE5A, PDE6G, SLCO1B1, SLCO1B3
necdin: CCAR1, IL1A, NDN, NTRK1, STAT3, TNFRSF1B
cyp1a21f: CYP1A2, CYP2C19, CYP3A4, CYP3A5, GSTM1, NAT2
hcnt3: SLC28A1, SLC28A2, SLC28A3, SLC29A1, TGFB1
leukopenia: ABCC11, CEBPA, ERCC1, FCRL3, NUDT15, TPMT
  decrease in no. of leukocytes (Experimental Factor Ontology, EFO_0004233)
gos: ABCB1, ABCC1, ABCC2, APOE, PTGS2
